Organism: Homo sapiens
Source: miEAA, NPInter mature

microRNAs (38):
hsa-miR-657 hsa-miR-1271-3p hsa-miR-19b-1-5p hsa-miR-3128 hsa-miR-603 hsa-miR-544a hsa-miR-103a-2-5p hsa-miR-2861 hsa-miR-30a-3p hsa-miR-148b-3p hsa-miR-769-3p hsa-miR-875-3p hsa-miR-1226-3p hsa-miR-30e-3p hsa-miR-143-3p hsa-miR-589-3p hsa-miR-664a-3p hsa-miR-211-5p hsa-miR-204-5p hsa-miR-342-3p hsa-miR-335-3p hsa-miR-377-3p hsa-miR-1236-3p hsa-miR-3065-3p hsa-miR-224-3p
hsa-miR-551b-3p hsa-miR-30b-3p hsa-miR-548x-3p hsa-miR-30c-1-3p hsa-miR-532-3p hsa-miR-505-3p hsa-miR-30d-3p hsa-miR-1299 hsa-miR-3148 hsa-miR-9-3p hsa-miR-19a-3p hsa-miR-943 hsa-miR-183-3p

microRNA set: IGF2R
